retromer complex
Aspergillus nidulans FGSC A4, Gene Ontology annotations

A conserved hetero-pentameric membrane-associated complex involved in retrograde transport from endosomes to the Golgi apparatus. The budding yeast retromer comprises Vps35p, Vps29p, Vps26p, Vps5p, and Vps17p. The mammalian complex shows slight variation in composition compared to yeast, and comprises SNX1 or SNX2, SNX5 or SNX6, VPS26A or VPS26B, VPS29, and VPS35.

Identifier: GO:0030904
Parent terms: is a membrane protein complex; part of endomembrane system
Child terms with annotated genes: retromer, tubulation complex (2); retromer, cargo-selective complex (3)
Aspect: cellular component
Evidence codes: IBA biological aspect of ancestor; IEA electronic annotation

Genes annotated directly (6):
- ANIA_01341 (retromer subunit VPS29): part of, IBA; IEA
- ANIA_02224 (retromer subunit VPS17): part of, IEA
- ANIA_03594 (sorting nexin 1): part of, IEA
- ANIA_03642 (retromer subunit PEP8): part of, IEA
- ANIA_04537 (GTPase-activating protein GYP6): part of, IBA
- ANIA_04951 (retromer subunit VPS35): part of, IBA
